Relations of Homo sapiens SORT1 in MSigDB transcription factor motif sets, through Pathway Commons

SORT1 has its expression controlled by ATF3; ESRRA; FOXO4; IL10; JUN; LEF1; MYB; MYOG; PCBP1; SRF; SRY; TCF3; TFCP2; TFDP1; TGIF1.